microRNA set: AGXT
Species: Homo sapiens
Database: miEAA, miRTarBase mature

microRNAs (7):
hsa-miR-3606-5p, hsa-miR-3926, hsa-miR-548s, hsa-miR-3190-5p, hsa-miR-6771-3p, hsa-miR-4786-5p, hsa-miR-6849-3p
